Disease: osteogenesis imperfecta type 15
Species: Mus musculus
Database: Alliance of Genome Resources disease annotations
Description: An osteogenesis imperfecta that has material basis in mutation in the WNT1 gene on chromosome 12q13.
Identifier: DOID:0110347
Synonyms: OI15; OI, type XV; osteogenesis imperfecta type XV
Parent terms: is a autosomal recessive disease; is a osteogenesis imperfecta
Evidence codes: IEA electronic annotation

Associated genes (1):
- Wnt1 (WNT family member 1): implicated via orthology, IEA based on WNT1 (Hsa)
